Transcription factor: FOSB (FosB proto-oncogene, AP-1 transcription factor subunit)
Species: Homo sapiens
Database: ChEA3 tissue library, breast
Content: genes co-expressed with the factor in samples of this tissue

Co-expressed genes (300):
ERG, FOS, RP11-597D13.7, THSD7B, FTLP6, ZFP36, HCAR2, RUNX3, SCIMP, BST1, ZNF843, ZNF660, GCK, FRMPD3, RFTN2, TUBB1P1, RP3-422G23.4, GLB1L, RYR3, EIF4E1B, IZUMO2, LDB1, RP1-34L19.1, ARHGAP42P4, HSPA12A,
MST1L, EGR1, AC005154.7, HMGB1P39, SAPCD2P3, AC019109.1, TNFRSF9, AC002310.10, RP11-485B17.10, USP17L8, CLEC4GP1, PSORS1C1, USP17L15, RP1-40G4P.1, AC017081.2, XRCC6P5, SLC60A2, PNPLA1, HIGD1AP17, DUX4L32, USP17L11, RP11-567B20.1, OR7E111P, RP11-61K20.1, FAM90A22,
NKX2-4, RP11-46P12.1, OR10AA1P, POLR3GP2, OR2AQ1P, RP11-384D10.1, LL22NC03-84E4.11, SPEM1, SPEM2, RP11-537H15.4, RP11-23B5.2, IFNWP4, AC018735.1, UGT3A1, AADACL3, RP11-56P9.6, IGHEP1, RP11-46D6.5, RP11-446H18.1, LRRC74A, CTD-2037K23.1, RP11-344A7.1, AK6P1, RP11-191H23.1, STRADBP1,
FRMPD2B, CTC-360J11.7, HMGB3P2, FAM90A4P, RP11-301G19.2, TMUB2, RP11-46D6.4, RP11-81B10.2, TMEM238L, RP11-811I15.1, PSORS1C2, CTBP2P4, KRT18P38, TRIL, POU4F3, GSTA11P, NKAIN3, CTD-2006C1.13, ZNF583, CTD-2126E3.5, RPL7P22, RP11-687F6.4, SUN3, SYT15, SPZ1,
CPQ, RP11-393N4.1, FAM90A2P, OR5BJ1P, RASGRP4, RP11-72M10.4, RP11-211A18.1, KLF2, RP11-586E1.1, RP11-272G22.3, OR13K1P, RP11-432M8.5, SLC35F4, FAM90A24, FAM90A12, TLL2, FRMPD2, STX1A, RPS12P21, SLC1A7, USP17L6P, TUBB8P11, NDST2, AP000721.4, MTCP1,
MADCAM1, TAF3, MST1P2, USP17L9P, MED15, TP53TG5, IGKV1OR1-1, TMEM72, RPL7P12, MTND2P12, LCE1A, KYNUP2, OR7E155P, RP11-362I1.2, PRPF38AP1, JUN, GIPR, ARPIN, RP1-95L4.3, RP11-250H24.6, OR4C48P, PFN1P12, FYN, USP17L7, NICN1,
POLR3K, RP11-321E2.2, PODN, CH17-13I23.2, PIWIL2, NEXMIF, AGMO, PPP1R15A, CEACAM20, LY6G5B, USP17L14P, RNF125, RPL21P104, RP11-359B20.1, DENND2A, NR4A1, CTD-2530H12.5, SOCS3, BRCC3P1, ABCB5, ASPA, CRIPTO, RP11-622O11.5, PLK3, JUNB,
ARHGAP42P5, BRDT, PER1, GJB6, RPL3P11, LILRA5, KB-1027C11.4, TUBB3P1, TMEM239, USP17L2, STAT5A, USP17L16P, OXCT2, USP17L17, TUBB4B, PRR23C, FAM117A, RP11-432M8.12, LRRC37A5P, SLC17A4, DOC2B, ANXA13, GOLGA8VP, PIGBOS1, VNN3P,
CPNE6, MAGOH2P, TUBB8P10, RP11-62H7.2, ETF1P2, CH17-60O17.11, IGHVII-44-2D, NF1P8, RP11-7F17.1, MROH8, MSS51, PASK, RP11-59E19.3, CCNB3P1, PSMB3P2, LINC01347, CRAT, CFAP68, AICDA, CIMIP2A, AIRE, RGCC, POMGNT1, FHIP1B, NF1P6,
IL10, RP11-67P15.1, ZNF737, EGR2, COQ6, GALNT16, RP11-382D8.5, PREX2, RP11-693N9.2, FAM221B, TUBB8P6, PRELID3A, SYT6, ABC7-42404400C24.1, APOBEC3D, MPPE1P1, RPS6P20, ZNF835, DUSP1, ZNF620, CTC-543D15.1, EBPL, ZBTB8B, KLHL30, MAK,
WFDC3, AC073465.1, ZAP70, MAP1LC3C, ATF3, CHST5, TRMT9B, GNLY, MST1, KLF6, AS3MT, PER2, RLN3, SLC13A3, DUX4L46, CSRNP1, DIPK2B, RP11-159F24.2, RP3-389A20.2, RP11-1281K21.3, RP11-134E15.1, ATP1B2, NMUR1, SCARF1, SYTL3,
TMPRSS12, SLC51B, AC025335.1, EPHB1, NATD1, RP11-120J4.1, ARID5B, CLDN24, TUBB4AP1, TRMT10B, KLF4, MTCO1P25, JAM2, TUBB8P3, ABCA10, SLC26A8, CREBRF, USP17L10, RP3-336K20__B.2, SPMIP8, RP11-432M8.9, OTUD4P1, CLUH, RP11-644F5.10, ASB18
